anaplastic thyroid carcinoma
Rattus norvegicus, Alliance of Genome Resources disease annotations

A thyroid gland carcinoma that is composed of undifferentiated cells.

Identifier: DOID:0080522
Synonyms: anaplastic thyroid cancer; anaplastic thyroid cancers; anaplastic thyroid carcinomas; thyroid gland anaplastic carcinoma; thyroid gland undifferentiated (anaplastic) carcinoma
Parent terms: is a thyroid gland carcinoma
Evidence codes: IEA electronic annotation

Associated genes (2):
- Cbx7 (chromobox 7): marker via orthology, IEA based on CBX7 (Hsa)
- Mir21 (microRNA 21): marker via orthology, IEA based on MIR21 (Hsa)
